GO0001159 core promoter proximal region dna binding
Mus musculus, miEAA, miRWalk GO mature

microRNAs (5):
- mmu-miR-124-3p
- mmu-mir-132
- mmu-miR-132-3p
- mmu-miR-17-5p
- mmu-miR-26a-5p
